Glucose-galactose malabsorption ORPHA:35710
Homo sapiens, Enrichr library Orphanet Augmented 2021

Set type: genes associated with a disease
Resource: http://www.orphadata.org/

Genes (101):
CEACAM5, ACE2, ELF3, C9orf152, DEFB1, MS4A8, CYP4F12, PLEKHS1, TMEM45B, IL20RA, DUOX2, EPS8L3, TSPAN1, TSPAN8, CYP2C18, GRHL2, MYH14, ITGB6, TRIM31, CLCA4, SACK1E, RNF186, TMPRSS4, TMPRSS2, MUC13,
FUT2, CEACAM7, CDH1, ABO, ADH1C, ARHGEF38, TFF3, MUC20, PTPN3, CEACAM6, SLC44A4, C1orf116, SCGB2A1, LAD1, POF1B, CBLC, CHP2, KLK12, RORC, CLCA1, PLA2G4F, ERN2, GPX2, SLC13A2, PRSS8,
GGT6, C1orf210, SACK1F, CWH43, UGT1A10, STX19, MUC2, KLK11, TMEM125, SLC15A1, GUCY2C, PIGR, AZGP1, PPP1R14D, TMEM238L, SMIM22, IL22RA1, KRT20, ST6GALNAC1, APOBEC1, S100A14, DUOXA2, MYO5B, ERBB3, PRR15L,
AGR2, FUT3, SLC5A1, XDH, CAPN8, SDCBP2, SLC26A3, CCL21, FAM3D, MAB21L4, LRRC31, GPR15LG, MUC17, CLRN3, PHGR1, FAM3B, IRF6, ATP10B, MOGAT2, TMC4, FXYD3, SI, AGR3, CFTR, HMGCS2,
EHF
